Organism: Homo sapiens
Source: Enrichr library lncHUB lncRNA Co-Expression
Set type: genes whose expression correlates most with the named gene across public RNA-seq samples
Resource: https://amp.pharm.mssm.edu/lnchub/

Genes (100):
- HSD17B4 (hydroxysteroid 17-beta dehydrogenase 4)
- ABCA6 (ATP binding cassette subfamily A member 6)
- APOOL (apolipoprotein O like)
- AQP9 (aquaporin 9)
- DEFB121 (defensin beta 121)
- TFR2 (transferrin receptor 2)
- ITIH4 (inter-alpha-trypsin inhibitor heavy chain 4)
- AVPR1A (arginine vasopressin receptor 1A)
- ARG1 (arginase 1)
- SLC38A4 (solute carrier family 38 member 4)
- GC (GC vitamin D binding protein)
- C2orf72 (chromosome 2 open reading frame 72)
- ACOT12 (acyl-CoA thioesterase 12)
- APOA5 (apolipoprotein A5)
- GLYCTK (glycerate kinase)
- F2 (coagulation factor II, thrombin)
- FNIP2 (folliculin interacting protein 2)
- APOH (apolipoprotein H)
- DCXR (dicarbonyl and L-xylulose reductase)
- CPB2 (carboxypeptidase B2)
- RAX (retina and anterior neural fold homeobox)
- GYS2 (glycogen synthase 2)
- ABCB11 (ATP binding cassette subfamily B member 11)
- PAH (phenylalanine hydroxylase)
- MAT1A (methionine adenosyltransferase 1A)
- ACACA (acetyl-CoA carboxylase alpha)
- MMUT (methylmalonyl-CoA mutase)
- TMEM192 (transmembrane protein 192)
- ETFDH (electron transfer flavoprotein dehydrogenase)
- SCP2 (sterol carrier protein 2)
- PIPOX (pipecolic acid and sarcosine oxidase)
- ADH6 (alcohol dehydrogenase 6 (class V))
- GCKR (glucokinase regulator)
- SLC22A25 (solute carrier family 22 member 25)
- AGXT (alanine--glyoxylate aminotransferase)
- APOB (apolipoprotein B)
- SARDH (sarcosine dehydrogenase)
- SATL1 (spermidine/spermine N1-acetyl transferase like 1)
- AGMO (alkylglycerol monooxygenase)
- SLC25A15 (solute carrier family 25 member 15)
- ANGPTL3 (angiopoietin like 3)
- SERPINA10 (serpin family A member 10)
- PON1 (paraoxonase 1)
- KNG1 (kininogen 1)
- BTD (biotinidase)
- ADH1A (alcohol dehydrogenase 1A (class I), alpha polypeptide)
- ADI1 (acireductone dioxygenase 1)
- SERPINC1 (serpin family C member 1)
- SC5D (sterol-C5-desaturase)
- PRR16 (proline rich 16)
- CPN2 (carboxypeptidase N subunit 2)
- INHBC (inhibin subunit beta C)
- ACSL1 (acyl-CoA synthetase long chain family member 1)
- UGT2B10 (UDP glucuronosyltransferase family 2 member B10)
- OR51C1 (olfactory receptor family 51 subfamily C member 1)
- PLG (plasminogen)
- ALB (albumin)
- ABCG8 (ATP binding cassette subfamily G member 8)
- PKLR (pyruvate kinase L/R)
- SLC2A2 (solute carrier family 2 member 2)
- F11 (coagulation factor XI)
- XYLB (xylulokinase)
- ABCG5 (ATP binding cassette subfamily G member 5)
- C8A (complement C8 alpha chain)
- F7 (coagulation factor VII)
- MTTP (microsomal triglyceride transfer protein)
- F12 (coagulation factor XII)
- SLC10A5 (solute carrier family 10 member 5)
- HAO1 (hydroxyacid oxidase 1)
- F5 (coagulation factor V)
- SLC25A13 (solute carrier family 25 member 13)
- SLCO1B1 (solute carrier organic anion transporter family member 1B1)
- CYP2C9 (cytochrome P450 family 2 subfamily C member 9)
- MYRIP (myosin VIIA and Rab interacting protein)
- HSD17B6 (hydroxysteroid 17-beta dehydrogenase 6)
- UPB1 (beta-ureidopropionase 1)
- SERPIND1 (serpin family D member 1)
- ITIH1 (inter-alpha-trypsin inhibitor heavy chain 1)
- NEDD4L (NEDD4 like E3 ubiquitin protein ligase)
- CYP8B1 (cytochrome P450 family 8 subfamily B member 1)
- HSD17B13 (hydroxysteroid 17-beta dehydrogenase 13)
- HYAL1 (hyaluronidase 1)
- FYB2 (FYN binding protein 2)
- GBP7 (guanylate binding protein 7)
- BDH1 (3-hydroxybutyrate dehydrogenase 1)
- IQGAP2 (IQ motif containing GTPase activating protein 2)
- TTPA (alpha tocopherol transfer protein)
- SLC30A10 (solute carrier family 30 member 10)
- ECI2 (enoyl-CoA delta isomerase 2)
- TEX56P (testis expressed 56, pseudogene)
- TLCD4 (TLC domain containing 4)
- TLCD4-RWDD3 (TLCD4-RWDD3 readthrough)
- KLKB1 (kallikrein B1)
- RBP4 (retinol binding protein 4)
- G6PC1 (glucose-6-phosphatase catalytic subunit 1)
- A1CF (APOBEC1 complementation factor)
- F13B (coagulation factor XIII B chain)
- SAR1B (secretion associated Ras related GTPase 1B)
- HORMAD2 (HORMA domain containing 2)
- NR1I3 (nuclear receptor subfamily 1 group I member 3)

Gene set: LINC01687
